Organism: Gallus gallus
Source: Gene Ontology annotations
Aspect: molecular function
Evidence codes: IBA biological aspect of ancestor; IEA electronic annotation

Genes annotated directly (3):
- INPP5B (inositol polyphosphate-5-phosphatase B): enables, IBA; IEA
- INPP5E (inositol polyphosphate-5-phosphatase E): enables, IBA; IEA
- INPP5K (inositol polyphosphate-5-phosphatase K): enables, IBA; IEA

Genes annotated directly: enables, IEA; IBA (4):
- INPP5J (inositol polyphosphate-5-phosphatase J)
- OCRL (OCRL, inositol polyphosphate-5-phosphatase)
- SYNJ1 (synaptojanin 1)
- SYNJ2 (synaptojanin 2)

GO term: phosphatidylinositol-4,5-bisphosphate 5-phosphatase activity
Catalysis of the reaction: 1-phosphatidyl-1D-myo-inositol 4,5-bisphosphate + H2O = 1-phosphatidyl-1D-myo-inositol 4-phosphate + phosphate.
Identifier: GO:0004439
Synonyms: PI(4,5)P2 5-phosphatase activity
Parent terms: is a phosphatidylinositol phosphate 5-phosphatase activity; is a phosphatidylinositol-4,5-bisphosphate phosphatase activity
